Organism: Mus musculus
Source: Mouse Genome Informatics, Mammalian Phenotype annotations of single-gene genotypes

Genes whose perturbation gives this phenotype (11):
- Ap3b1 (adaptor-related protein complex 3, beta 1 subunit): Ap3b1<pe>/Ap3b1<pe> PMID:7310489
- Arhgap33 (Rho GTPase activating protein 33): Arhgap33<tm1.1Wbm>/Arhgap33<tm1.1Wbm> PMID:22810622
- Braf (B-Raf proto-oncogene, serine/threonine kinase): Braf<tm1(ARAF)Urr>/Braf<tm1(ARAF)Urr> PMID:16980614
- Cul3 (cullin 3): Cul3<em1Limi>/Cul3<+> PMID:33727673
- Foxg1 (forkhead box G1): Foxg1<tm1(cre)Skm>/Foxg1<+> PMID:27001178
- Hivep2 (human immunodeficiency virus type I enhancer binding protein 2): Hivep2<tm1Sis>/Hivep2<tm1Sis> PMID:23389689
- Pirb (paired Ig-like receptor B): Pirb<tm1Stz>/Pirb<tm1Stz> PMID:16917027
- Ppt1 (palmitoyl-protein thioesterase 1): Ppt1<tm1Hof>/Ppt1<tm1Hof> PMID:22031903
- Rem2 (rad and gem related GTP binding protein 2): Rem2<tm1a(EUCOMM)Hmgu>/Rem2<tm1a(EUCOMM)Hmgu> PMID:29809135
- Tenm2 (teneurin transmembrane protein 2): Tenm2<tm1Cal>/Tenm2<tm1Cal> PMID:23884953
- Tuba1a (tubulin, alpha 1A): Tuba1a<Jna>/Tuba1a<+> PMID:17218254

Phenotype: abnormal visual cortex morphology
any structural anomaly of the area of the occipital cortex concerned with vision
Identifier: MP:0000805
Synonyms: abnormal striate cortex morphology
Parent terms: is a abnormal cerebral cortex morphology; is a abnormal occipital lobe morphology
